# positive geotaxis

Organism: Mus musculus
Source: Mouse Genome Informatics, Mammalian Phenotype annotations of single-gene genotypes

mice, when placed on a downward on a slanting grid, walk down without turning around, or exhibit a delay in turning around, whereas wild type mice will always turn around and walk upward

Genes whose perturbation gives this phenotype (11):
- Pitrm1 (pitrilysin metallepetidase 1): Pitrm1<tm1a(KOMP)Wtsi>/Pitrm1<+> PMID:26697887
- Canx (calnexin): Canx<tm1Den>/Canx<tm1Den> PMID:12370287; Canx<tm1.1Den>/Canx<tm1.1Den> PMID:12370287
- Plppr5 (phospholipid phosphatase related 5): Plppr5<em2Gpt>/Plppr5<em2Gpt> PMID:33692754
- Hnrnpu (heterogeneous nuclear ribonucleoprotein U): Hnrnpu<em1Frk>/Hnrnpu<+> PMID:37782669
- Sod1 (superoxide dismutase 1, soluble): Sod1<m1H>/Sod1<m1H> PMID:25468678
- Zfp106 (zinc finger protein 106): Zfp106<tm1a(KOMP)Wtsi>/Zfp106<tm1a(KOMP)Wtsi> PMID:26604141
- Ndufs4 (NADH:ubiquinone oxidoreductase core subunit S4): Ndufs4<tm1.1Rpa>/Ndufs4<tm1.1Rpa> PMID:20534480
- Rnd3 (Rho family GTPase 3): Rnd3<Gt(OST364657)Lex>/Rnd3<Gt(OST364657)Lex> PMID:21552537
- Dst (dystonin): Dst<dt-J>/Dst<dt-J> PMID:16087202
- Foxp2 (forkhead box P2): Foxp2<tm1Bux>/Foxp2<tm1Bux> PMID:15983371
- Jag1 (jagged 1): Jag1<Slalom>/Jag1<+> PMID:11181574

Identifier: MP:0005356
Synonyms: absent negative geotaxis; poor negative geotaxis
Parent terms: is a abnormal locomotor behavior
